Relations of Homo sapiens CASP1 in curated interaction databases, through Pathway Commons

CASP1 interacts with ACAD10 (BioGRID) [PMID 35831314]; AIM2 (IntAct) [PMID 24630722]; ANAPC10 (BioGRID) [PMID 34407203]; APP (IntAct) [PMID 32814053]; AR (BIND/HPRD) [PMID 9535906]; ARID4B (IntAct/BioGRID) [PMID 26186194, 28514442, 33961781]; ATG16L1 (IntAct) [PMID 24553140]; ATN1 (BIND/HPRD) [PMID 9535906]; ATXN3 (BIND/IntAct/HPRD) [PMID 9535906, 32814053]; BCAP31 (BioGRID/HPRD) [PMID 9334338]; BCL2L1 (BioGRID/HPRD) [PMID 9027312, 9435230]; BID (HPRD) [PMID 9727491]; BIRC3 (BioGRID) [PMID 22195745]; BLMH (IntAct) [PMID 32814053]; BRCA1 (BioGRID) [PMID 26121674]; BRD4 (BioGRID) [PMID 32416067]; CARD16 (BioGRID/HPRD) [PMID 11432859, 33961781]; CARD17P (IntAct/DIP/HPRD) [PMID 15383541, 27043298]; CARD18 (IntAct/DIP) [PMID 27043298]; CARD8 (BIND/HPRD) [PMID 11821383]; CASP10 (BioGRID) [PMID 8962078]; CASP14 (BioGRID/HPRD) [PMID 9792675]; CASP2 (HPRD) [PMID 8044845]; CASP3 (HPRD) [PMID 8044845]; CASP5 (HPRD) [PMID 12191486].
CASP1 interacts with CASP8 (BioGRID) [PMID 8962078]; CAST (HPRD) [PMID 9705209]; CDK11A (HPRD) [PMID 9115219]; CDK11B (HPRD) [PMID 9632733]; CEBPB (BioGRID) [PMID 11684016]; CFTR (IntAct) [PMID 35156780]; CUL3 (BioGRID) [PMID 28247911]; DMWD (BioGRID) [PMID 33961781]; EGFR (BioGRID/HPRD) [PMID 11226410]; ESR2 (BioGRID) [PMID 36223738]; FGF2 (IntAct/HPRD) [PMID 18329368]; FMN2 (IntAct/BioGRID) [PMID 26186194, 28514442, 33961781]; FOXC1 (BioGRID) [PMID 34551306]; GAB1 (IntAct/BioGRID) [PMID 26186194, 28514442, 33961781]; GFAP (IntAct) [PMID 32814053]; GSDMD (IntAct) [PMID 34296442]; HIP1 (BioGRID) [PMID 19934260]; HTT (BIND/IntAct/HPRD) [PMID 9535906, 32814053]; HUWE1 (BioGRID) [PMID 33099407]; IFI16 (BioGRID) [PMID 26121674]; IFT57 (BioGRID) [PMID 19934260]; IL18 (BioGRID/HPRD) [PMID 9334240, 12096920]; IL1A (IntAct/HPRD) [PMID 18329368]; IL1B (IntAct/DIP/BioGRID/HPRD) [PMID 7642516, 7797510, 8999548, 19439663, 28147281, 32122970]; IL33 (IntAct/DIP/BioGRID) [PMID 16286016, 19439663].
CASP1 interacts with IL37 (BioGRID) [PMID 12096920]; KEAP1 (BioGRID) [PMID 28247911]; KIF11 (IntAct/BioGRID) [PMID 26186194, 28514442, 33961781]; KIF3A (IntAct/BioGRID) [PMID 26186194, 28514442, 33961781]; KISS1 (BIND) [PMID 8035875]; KRT18 (BioGRID) [PMID 27234655]; KRT8 (BioGRID) [PMID 27234655]; LMNA (HPRD) [PMID 8978814]; MAP1LC3A (BioGRID) [PMID 36223738]; MAPK8IP2 (IntAct) [PMID 32814053]; MAPT (BioGRID/HPRD) [PMID 12888622]; MEFV (IntAct/DIP) [PMID 16785446]; NEDD4 (HPRD) [PMID 9593687]; NFE2L2 (BioGRID/HPRD) [PMID 10510468, 28247911]; NLRC4 (BIND/IntAct/BioGRID/HPRD) [PMID 11374873, 11390368, 11472070, 15107016, 17418785]; NLRP1 (BIND/IntAct/DIP/HPRD) [PMID 12191486, 15107016, 17418785, 18511561]; NLRP3 (BioGRID) [PMID 34431717]; NLRP6 (BioGRID) [PMID 36223738]; NLRP7 (BioGRID) [PMID 15817483]; NOD1 (BioGRID/HPRD) [PMID 10329646]; NOD2 (BIND/IntAct/DIP/BioGRID) [PMID 15107016, 18511561]; PAK1 (HPRD) [PMID 15561713]; PARP1 (BioGRID/HPRD) [PMID 7642516]; PI4KB (IntAct/BioGRID) [PMID 26186194, 28514442, 33961781]; PIK3R1 (IntAct) [PMID 32814053].
CASP1 interacts with PLA2G4A (HPRD) [PMID 9875225]; PLA2G4B (BioGRID) [PMID 9875225]; PLCL2 (IntAct/BioGRID) [PMID 28514442, 33961781]; PLPP1 (IntAct) [PMID 32814053]; PRKN (IntAct/HPRD) [PMID 12692130, 32814053]; PSEN1 (BIND/HPRD) [PMID 10069390]; PSEN2 (IntAct/HPRD) [PMID 9990034, 32814053]; PYCARD (IntAct/BioGRID/HPRD) [PMID 11967258, 12191486, 24630722, 25605870, 26121674, 31421660 and 2 more]; RBCK1 (BioGRID) [PMID 32122970]; RBX1 (BioGRID) [PMID 28247911]; RIPK2 (IntAct/BioGRID/HPRD) [PMID 9705938]; RNF31 (BioGRID) [PMID 32122970]; SERPINB9 (BioGRID) [PMID 10477277]; SHARPIN (BioGRID) [PMID 32122970]; SMAD3 (IntAct) [PMID 32814053]; SQSTM1 (BioGRID) [PMID 36223738]; SYK (IntAct) [PMID 25605870]; TFAP2A (HPRD) [PMID 11438643]; TIRAP (IntAct/DIP/BioGRID) [PMID 17360653, 20048342]; TM2D1 (IntAct) [PMID 32814053]; TOM1 (IntAct) [PMID 32814053]; TP53 (IntAct) [PMID 11278253]; TRAF2 (BioGRID) [PMID 22195745]; TRIM28 (BioGRID) [PMID 34373456]; TRIM67 (BioGRID) [PMID 36215168].
CASP1 interacts with VAC14 (IntAct/BioGRID) [PMID 25416956, 29892012, 32296183]; VPS29 (IntAct) [PMID 32814053]; WFS1 (IntAct) [PMID 32814053]; XK (BioGRID) [PMID 15107016].
CASP1 is in a complex with AIM2 (IntAct) [PMID 14681455, 19158676, 20303873, 24630722, 26121197, 28314590 and 2 more]; CARD8 (CORUM) [PMID 15030775]; CASP5 (CORUM) [PMID 12191486]; MEFV (IntAct) [PMID 14681455, 16037825, 27911804, 29148036, 29196474, 29718184]; NAIP (IntAct) [PMID 14681455, 19237518, 20303873, 25879286, 26121197, 29196474 and 2 more]; NLRC4 (IntAct) [PMID 14681455, 19237518, 20303873, 25879286, 26121197, 29196474 and 2 more]; NLRP1 (IntAct/CORUM) [PMID 12191486, 14681455, 17349957, 20007570, 20303873, 25879281 and 1 more]; NLRP2 (CORUM) [PMID 15030775]; NLRP3 (IntAct/CORUM) [PMID 10567338, 14681455, 15030775, 20007570, 20303873, 22258606 and 7 more]; PYCARD (IntAct/CORUM) [PMID 10567338, 12191486, 14681455, 15030775, 16037825, 17349957 and 22 more].